# AAUCUCU

Organism: Homo sapiens
Source: miEAA, miRBase Seed family mature

microRNAs (1):
- hsa-miR-216b-5p
